Organism: Homo sapiens
Source: TFLink, small-scale evidence

Targets (11):
- ABCB1 (ATP binding cassette subfamily B member 1): inferred by curator [TRRUST]; PMID 29087512, 11865062
- ALOX5 (arachidonate 5-lipoxygenase): chromatin immunoprecipitation assay, inferred by curator [GTRD, TRRUST]; PMID 29087512, 27924024, 19781662
- CCND1 (cyclin D1): chromatin immunoprecipitation assay, inferred by curator [GTRD, TRRUST]; PMID 29087512, 27924024, 15870696
- CDKL5 (cyclin dependent kinase like 5): inferred by curator [TRRUST]; PMID 29087512, 16330482
- DLX5 (distal-less homeobox 5): inferred by curator [TRRUST]; PMID 29087512, 19195802
- ESR1 (estrogen receptor 1): inferred by curator [TRRUST]; PMID 21655924, 29087512, 23242655, 15870696
- GAD1 (glutamate decarboxylase 1): inferred by curator [TRRUST]; PMID 29087512, 19029285
- IGFBP3 (insulin like growth factor binding protein 3): inferred by curator [TRRUST]; PMID 29087512, 17278996
- MGMT (O-6-methylguanine-DNA methyltransferase): inferred by curator [TRRUST]; PMID 15657354, 29087512
- RELN (reelin): inferred by curator [TRRUST]; PMID 29087512, 19029285
- TFF1 (trefoil factor 1): inferred by curator [TRRUST]; PMID 29087512, 15870696

Transcription factor: MECP2 (methyl-CpG binding protein 2)
